Organism: Homo sapiens
Source: miEAA, NPInter mature

microRNAs (15):
- hsa-miR-320b
- hsa-miR-320c
- hsa-miR-320d
- hsa-miR-376c-3p
- hsa-miR-378a-5p
- hsa-miR-378b
- hsa-miR-378c
- hsa-miR-378d
- hsa-miR-378e
- hsa-miR-378f
- hsa-miR-378h
- hsa-miR-378i
- hsa-miR-409-5p
- hsa-miR-422a
- hsa-miR-4429

microRNA set: RP11-247L20.4
